Set: MP_GROWTH_RETARDATION_OF_MOLARS
Species: Mus musculus
Database: MSigDB 2026.2.Mm, Mammalian Phenotype Ontology
Description: developmental delay of the growth of the molars
Exact source: MP:0000128

Members (8):
- Bmp7 (bone morphogenetic protein 7)
- Ctnnb1 (catenin beta 1)
- Dmp1 (dentin matrix protein 1)
- Lrp6 (low density lipoprotein receptor-related protein 6)
- Msx1 (msh homeobox 1)
- Pax9 (paired box 9)
- Recql4 (RecQ protein-like 4)
- Runx2 (runt related transcription factor 2)
